Term: spinal ganglion
Species: Homo sapiens
Database: TISSUES (Jensen lab), knowledge channel; confidence from 1 to 5
Description: A ganglion on the dorsal root of each spinal nerve that is one of a series of ganglia lodging cell bodies of sensory neurons.
Identifier: BTO:0001264
Parent terms: is a ganglion; is a peripheral ganglion; part of spinal cord
Aspect: BrendaTissueOBO

Genes annotated directly: confidence 4, UniProtKB-RC (15):
SCN10A, KAZN, NCS1, CLU, SCN11A, SHPK, ASIC1, ABCG4, RANBP9, SCN9A, PIEZO2, TRPV1, STXBP6, SLC12A1, TMEM222
